Organism: Homo sapiens
Source: miEAA, miRWalk GO mature

microRNAs (3):
hsa-miR-148b-3p, hsa-miR-124-3p, hsa-miR-19b-3p

microRNA set: GO0010898 positive regulation of triglyceride catabolic process
